microRNA set: RAPGEFL1
Species: Homo sapiens
Database: miEAA, NPInter precursor

microRNAs (1):
- hsa-mir-30c-1
